Organism: Canis lupus familiaris
Source: Gene Ontology annotations
Aspect: biological process
Evidence codes: IEA electronic annotation

Genes annotated directly (3):
- BMP4 (bone morphogenetic protein 4): involved in, IEA
- GATA5 (GATA binding protein 5): involved in, IEA
- MESP1 (mesoderm posterior bHLH transcription factor 1): involved in, IEA

GO term: heart induction
The close range interaction between mesoderm and endoderm or ectoderm that causes cells to change their fates and specify the development of the heart.
Identifier: GO:0003129
Parent terms: is a organ induction; is a regulation of heart morphogenesis
Regulates: positively regulates heart field specification
